Phenotype: ectoderm
Organism: Danio rerio
Source: ZFIN single-gene phenotypes, by affected structure or process
Aspect: zebrafish anatomy
The outer layer of the embryo derived from the epiblast. The definitive ectoderm will give rise to such tissues as epidermis, the central nervous system, neural crest, and sensory placode.
Identifier: ZFA:0000016
Parent terms: is a anatomical entity; is a primary germ layer
Child terms with annotated genes: lens placode (2); neuroectoderm (163); non neural ectoderm (5); periderm (9); neurogenic placode (78); pharyngeal ectoderm (3); oral ectoderm (4); ectodermal cell (2)

Genes whose perturbation gives this phenotype (14):
- ap2a1 (adaptor related protein complex 2 subunit alpha 1): (delaminated) AB + MO1-ap2a1 ZDB-PUB-120410-13
- apcdd1l (APC down-regulated 1 like): (decreased distribution) WT + MO1-apcdd1l + MO4-tp53 ZDB-PUB-200423-9
- hwa (huluwa): (increased amount) hwa<tsu01sm> ZDB-PUB-181127-52; (increased distribution) hwa<tsu01sm> ZDB-PUB-181127-52
- klf4 (KLF transcription factor 4): (stem cell proliferation decreased occurrence) WT + MO1-klf4 + MO2-klf4 ZDB-PUB-190402-19
- mcc (MCC regulator of WNT signaling pathway): (cell shape) WT + MO1-mcc ZDB-PUB-140904-5; (cell orientation ectoderm) WT + MO1-mcc ZDB-PUB-140904-5
- nanog (nanog homeobox): (dorsal region increased distribution) WT + MO1-nanog ZDB-PUB-200724-27; (ventral region decreased distribution) WT + MO1-nanog ZDB-PUB-200724-27
- pou5f3 (POU domain, class 5, transcription factor 3): (ventral region physical object quality) pou5f3<m793/m793> (AB/TL) ZDB-PUB-131218-14
- ror2 (receptor tyrosine kinase-like orphan receptor 2): (cell shape) WT + MO3-ror2 ZDB-PUB-140904-5; (cell orientation ectoderm) WT + MO3-ror2 ZDB-PUB-140904-5
- unm_m1198: (physical object quality) unm_m1198<m1198/m1198> ZDB-PUB-100210-1
- unm_m1199: (physical object quality) unm_m1199<m1199/m1199> ZDB-PUB-100210-1
- unm_m1200: (physical object quality) unm_m1200<m1200/m1200> ZDB-PUB-100210-1
- vangl2 (VANGL planar cell polarity protein 2): (cell orientation ectoderm) WT + MO1-vangl2 ZDB-PUB-140904-5; (cell shape) WT + MO1-vangl2 ZDB-PUB-140904-5
- wwtr1 (WW domain containing transcription regulator 1): (absent) wwtr1<bns35/bns35> ZDB-PUB-171229-4
- yap1 (Yes1 associated transcriptional regulator): (absent) yap1<bns19/bns19> ZDB-PUB-171229-4

Further genes annotated to more specific terms (244):
agbl5, agrn, agtpbp1, aldh1a2, anh, anos1a, apc, appb, appl2, araf, arhgef19, asah1b, atl1, axin1, bmp2b, bmp5, bmp7a, bptf, btbd6a, ccdc136b, ccndx, cdh2, cdx4, cftr, chodl,
chp1, chsy1, cldn7b, col15a1a, col15a1b, col19a1, ctnnb2, cyp26a1, dcc, dctn1a, dharma, disc1, disp1, dnaaf3, dnaaf4, dnm1a, dpysl2b, dre-mir-22a, e2f5, eaf1, eaf2, epas1b, epb41l3a, ext2, fbxo5,
fgf10a, fgf3, fgf8a, fignl1, fmr1, foxc1a, foxg1a, foxh1, foxi1, fus, gan, gars1, gata3, gdf3, gfi1ab, gli1, gli2a, glra4a, gmppb, gon4lb, grhl3, grna, guw, hmgcrb, hmgn1b,
hnrnpr, hsbp1b, htt, ift52, ift70, igf1ra, igf1rb, inab, insm1a, iqce, irf6, isl1a, isl2a, jade2, kars1, kdm1a, kif15, l1camb, lamc3, las1l, lin7c, loxa, lpin1a, lurap1, marcksb,
marcksl1b, max, mcamb, mcrs1, mecp2, med13b, met, mfn2, mgaa, mgat1b, mib1, mir206-2, mir210, mnx2b, msk, musk, myf5, myf6, myo5b, ncaldb, nckap1, ndr2, neo1a, net1, neurod4,
neurog1, nexmifa, nin, nkx6-1, nkx6-2, nomo, nop56, notch1a, noto, notum2, nrp1a, nrxn2a, ntn1a, pacsin1b, pacsin2, pat, pax2a, pax8, pcdh18b, pcgf5a, pgk1, pitpnaa, pld1a, plod3, plxna3,
plxnb1b, pnx, ppp1r12a, prdm14, prnprs3, prr7, psenen, rab11bb, racgap1, rapsn, rest, rgs4, rnf213a, rpl11, rpl24, rpl28, rpl35, rpl35a, rpl36a, rpl38, rpl6, rplp0, rplp2b, rps15, rps15a,
rps19, rps29, rps3, rps3a, rps4x, rps8a, rtn4b, s1pr2, scgn, scn8aa, scrt2, sdc4, sema4c, sema5a, sema6ca, serpine1, shox2, slc1a2b, smad1, smad4a, smad5, smn1, smo, snap25a, snap29,
snx27a, snx27b, sox19b, sox2, sox3, sox32, sp5a, sp5l, spast, spint2, spns2, ssw, stim1a, stk11, syn2b, tal1, tardbpb, tbc1d23, tbx16, tbx5a, tbx6, tcf7l1a, tdgf1, thsd7aa, tmem67,
tot, tp63, tp73, tpcn2, trappc14, ttll3, ttll6, usp48, vdrb, vwa1, wdr11, wnt11, wnt11f2, wnt5b, wnt8a, wrap73, zdhhc13, zfyve27, zmynd10
